# anatomical structure formation involved in morphogenesis

Organism: Macaca mulatta
Source: Gene Ontology annotations
Aspect: biological process
Further genes annotated only to more specific terms: 432
Evidence codes: IEA electronic annotation

The developmental process pertaining to the initial formation of an anatomical structure from unspecified parts. This process begins with the specific processes that contribute to the appearance of the discrete structure and ends when the structural rudiment is recognizable. An anatomical structure is any biological entity that occupies space and is distinguished from its surroundings. Anatomical structures can be macroscopic such as a carpel, or microscopic such as an acrosome.

Genes annotated directly: involved in, IEA (15):
ADGRG1 EFNB2 ITGB1 ITGB2 ITGB4 ITGB5 LOC695935 LRP6 PROX1 PROX2 SOX17 SOX18 SOX7 TCAP ZFPM1

Identifier: GO:0048646
Synonyms: formation of an anatomical structure involved in morphogenesis
Parent terms: is a developmental process; part of anatomical structure morphogenesis
Child terms with annotated genes: angiogenesis (153); formation of primary germ layer (59); somitogenesis (15); blastocyst formation (7); neural fold formation (1); lymphangiogenesis (9); germinal center formation (2); heart valve formation (8); cardiac chamber formation (7); endocardial cushion formation (13); cellularization (2); retina layer formation (14); cellular component assembly involved in morphogenesis (82); notochord formation (1); neural crest formation (10); prechordal plate formation (1); neural fold elevation formation (1); central nervous system formation (2); hindbrain formation (1); cerebellum formation (1); cranial nerve formation (8); cerebellar granular layer formation (4); cerebellar molecular layer formation (1); cerebellar Purkinje cell layer formation (3); cerebellar cortex formation (8); layer formation in cerebral cortex (3); platelet formation (10); otolith formation (1); tube formation (39); adrenal cortex formation (1); tendon formation (1); animal organ formation (11); formation of anatomical boundary (1); Spemann organizer formation (3); limb bud formation (6); endocardium formation (1); trabecula formation (5); ectodermal placode formation (5); embryonic camera-type eye formation (4); fungiform papilla formation (1); renal vesicle formation (2); renal capsule formation (1); primitive streak formation (3); amelogenesis (13); dentinogenesis (1); morula formation (1)
